# embryonic process involved in female pregnancy

Organism: Mus musculus
Source: Gene Ontology annotations
Aspect: biological process
Evidence codes: IGI genetic interaction; IMP mutant phenotype; ISO sequence orthology

A reproductive process occurring in the embryo or fetus that allows the embryo or fetus to develop within the mother.

Genes annotated directly (10):
- Hsf1 (heat shock factor 1): acts upstream of or within, IMP PMID:10545106
- Cited2 (Cbp/p300-interacting transactivator, with Glu/Asp-rich carboxy-terminal domain, 2): acts upstream of or within, IMP PMID:16579983
- Sp1 (trans-acting transcription factor 1): acts upstream of or within, IGI with Sp3 PMID:17584888
- Acsl4 (acyl-CoA synthetase long-chain family member 4): acts upstream of or within, IMP PMID:11409893
- Nodal (nodal growth differentiation factor): acts upstream of or within, IMP PMID:11456449
- Junb (jun B proto-oncogene, AP-1 transcription factor subunit): acts upstream of or within, IMP PMID:10022836
- Sp3 (trans-acting transcription factor 3): acts upstream of or within, IGI with Sp1 PMID:17584888
- Emp2 (epithelial membrane protein 2): involved in, IMP PMID:28295343
- Tle6 (transducin-like enhancer of split 6): involved in, ISO
- Abcg2 (ATP binding cassette subfamily G member 2 (Junior blood group)): involved in, ISO

Identifier: GO:0060136
Parent terms: is a multicellular organismal reproductive process; part of female pregnancy; part of embryo development ending in birth or egg hatching
